Organism: Candida dubliniensis CD36
Source: Gene Ontology annotations
Aspect: molecular function
Evidence codes: ISM sequence model

Genes annotated directly (1):
- tS(CAG)1: enables, ISM PMID:9023104

GO term: CUG codon-amino acid adaptor activity
A triplet codon-amino acid adaptor activity that recognizes a CUG codon.
Identifier: GO:0033420
Synonyms: CTG codon-amino acid adaptor activity
Parent terms: is a triplet codon-amino acid adaptor activity
